Organism: Caenorhabditis elegans
Source: WormBase anatomy annotations

Genes expressed here (34):
- flp-6 (QQDSEVEREMM): WBPaper00024197
- unc-32 (V-type proton ATPase 116 kDa subunit a 1): WBPaper00002318
- odr-1 (guanylate cyclase): WBPaper00002839
- frpr-4 (G-protein coupled receptors family 1 profile domain-containing protein): WBPaper00048822
- srb-16 (Serpentine receptor class beta-16): WBPaper00051449 | uncertain, WBPaper00053510
- rig-3 (Neuronal immunoglobulin domain-containing protein rig-3): WBPaper00033047 | enriched, WBPaper00061651; WBPaper00065841
- hlh-14 (Helix-loop-helix protein 14): WBPaper00039776
- ilys-5 (lysozyme): uncertain, WBPaper00049981
- aqp-5 (AQuaPorin or aquaglyceroporin related): WBPaper00029039 | enriched, WBPaper00065841
- tba-2 (Tubulin alpha-2 chain): WBPaper00001859
- ceh-45 (Homeobox domain-containing protein): WBPaper00060123 | enriched, WBPaper00061651
- glr-7 (GLutamate Receptor family (AMPA)): WBPaper00004567 | enriched, WBPaper00065841
- tmc-1 (Transmembrane channel-like protein 1): WBPaper00046467
- pdfr-1 (Calcitonin receptor-like protein 1): WBPaper00031656; WBPaper00060815
- unc-7 (Innexin;Innexin unc-7): WBPaper00047129
- npr-6 (G-protein coupled receptors family 1 profile domain-containing protein): WBPaper00055565
- glr-8 (Ionotropic glutamate receptor L-glutamate and glycine-binding domain-containing protein): WBPaper00004567 | enriched, WBPaper00065841
- unc-9 (Innexin;Innexin unc-9): WBPaper00034741
- lin-41 (Protein lin-41): WBPaper00061922
- nlp-3 (Neuropeptide-Like Protein): WBPaper00004975; WBPaper00056096 | enriched, WBPaper00061651; WBPaper00065841
- rig-6 (Contactin rig-6): WBPaper00041705
- rict-1 (RICTOR_N domain-containing protein;Rapamycin-insensitive companion of mTOR domain-containing protein): WBPaper00032966
- cysl-1 (Cysteine synthase 1): WBPaper00040881 | enriched, WBPaper00061651
- tbx-2 (T-box protein 2): WBPaper00006381
- sri-18 (Serpentine Receptor, class T): WBPaper00053510
- dop-4 (Dopamine receptor 4): WBPaper00026646 | enriched, WBPaper00065841
- dkf-1 (Serine/threonine-protein kinase dkf-1): WBPaper00027322
- unc-86 (Transcription factor unc-86): WBPaper00060123; WBPaper00060815 | enriched, WBPaper00061651
- gfi-1 (ET module): WBPaper00033065
- ric-19 (Resistance to inhibitors of cholinesterase protein 19): WBPaper00004371
- unc-17 (Vesicular acetylcholine transporter unc-17): WBPaper00045312; WBPaper00049020; WBPaper00060815
- exc-7 (RRM domain-containing protein): WBPaper00058767 | enriched, WBPaper00061651; WBPaper00065841
- ceh-34 (Homeobox protein ceh-34): WBPaper00037049; WBPaper00060123 | enriched, WBPaper00061651; WBPaper00065841
- frpr-7 (G-protein coupled receptors family 1 profile domain-containing protein): WBPaper00055565

Genes expressed here: WBPaper00060123 (13):
ceh-44 ceh-82 ceh-39 ceh-74 ceh-30 ceh-89 ceh-58 ceh-48 ceh-100 ceh-88 ceh-21 ceh-38 ceh-41

Genes expressed here: enriched, WBPaper00061651; WBPaper00065841 (37):
F26F2.8, D1053.3, F13H10.6, Y9D1A.2, pag-3, lgc-1, kin-36, Y37D8A.16, F14B6.2, ZK1320.13, C10E2.5, acr-19, nmgp-1, C34B4.3, F28F5.4, tag-120, R11G10.3, clec-258, flp-15, C54E4.4, F49E11.2, T25F10.4, F41C3.8, cyp-33C8, F58E6.11,
Y66D12A.24, nab-1, nssp-38, pqn-73, nssp-41, mapk-15, Y116A8B.4, eya-1, F48A9.2, F56C9.8, mgl-1, F13H10.1

Genes expressed here: enriched, WBPaper00061651 (104):
- acl-14 (Phospholipid/glycerol acyltransferase domain-containing protein)
- AH9.6 (uncharacterized protein)
- avr-15 (Ig-like domain-containing protein;Neurotransmitter-gated ion-channel transmembrane domain-containing protein)
- B0228.7 (S-methyl-5'-thioadenosine phosphorylase)
- best-22 (Bestrophin homolog;Bestrophin homolog 22)
- C01C4.3 (Protein kinase domain-containing protein;Putative serine/threonine-protein kinase C01C4.3)
- C05G5.7 (uncharacterized protein)
- C10B5.3 (uncharacterized protein)
- C11E4.8 (Neuropeptide-Like Protein;Organic solute transporter alpha-like protein;uncharacterized protein)
- C15H9.9 (Protein sleepless)
- C24A3.2 (Neuropeptide-like peptide 36)
- C26D10.6 (G protein)
- C35D10.12 (Methyltransferase type 11 domain-containing protein)
- cah-6 (Carbonic anhydrase)
- cal-5 (EF-hand domain-containing protein)
- ccb-1 (Guanylate kinase/L-type calcium channel beta subunit domain-containing protein)
- cla-1 (Protein clarinet)
- cmd-1 (Calmodulin;EF-hand domain-containing protein)
- cpg-19 (Chondroitin ProteoGlycan)
- cyn-17 (CYclophyliN)
- DH11.5 (C2 domain-containing protein)
- dhs-17 (Retinol dehydrogenase 14)
- dig-1 (Mesocentin)
- efn-2 (Ephrin RBD domain-containing protein)
- egl-47 (putative G-protein coupled receptor egl-47)
- F08G5.3 (BMERB domain-containing protein;Mnd1 domain-containing protein)
- F15G9.5 (uncharacterized protein)
- F22B5.4 (Mitochondrial cytochrome c oxidase subunit VIa)
- F32B4.5 (KCTD8/12/16 H1 domain-containing protein)
- F38B6.2 (uncharacterized protein)
- F55C10.5 (Protein phosphatase 1 regulatory subunit 14B)
- fbxl-1 (F-box/LRR-repeat protein fbxl-1)
- flp-21 (GLGPRPLRF-amide)
- flp-22 (SPSAKWMRF-amide 3)
- flp-5 (GAKFIRF-amide)
- frm-8 (FERM and PDZ domain-containing protein 4)
- gei-13 (Gex-3-interacting protein 13)
- glb-20 (GLOBIN domain-containing protein)
- glb-24 (Globin domain-containing protein)
- gpa-7 (Guanine nucleotide-binding protein alpha-7 subunit)
- gpc-2 (G protein gamma domain-containing protein)
- gst-5 (glutathione transferase;putative glutathione S-transferase 5)
- H23L24.1 (Phosphatidylinositol-glycan biosynthesis class X protein)
- hlb-1 (Liprin-beta homolog)
- hot-9 (Homolog of Odr-2 (Two))
- lag-1 (Suppressor of hairless protein homolog)
- lgc-33 (Neurotransmitter-gated ion-channel ligand-binding domain-containing protein)
- lgc-5 (Neurotransmitter-gated ion-channel ligand-binding domain-containing protein)
- lgc-6 (Neurotransmitter-gated ion-channel ligand-binding domain-containing protein)
- lgc-7 (Ligand-Gated ion Channel)
- lgc-8 (Ligand-Gated ion Channel)
- lin-1 (ETS domain-containing protein)
- lin-15A (Protein lin-15A)
- lin-15B (Protein lin-15B)
- lntl-1 (LIN-24 (Twenty-four) Like)
- mbk-2 (Dual specificity tyrosine-phosphorylation-regulated kinase mbk-2)
- MTCE.7
- nas-7 (Zinc metalloproteinase nas-7)
- ncs-5 (EF-hand domain-containing protein)
- nex-1 (Annexin)
- nlp-10 (Neuropeptide-Like Protein)
- nssp-40 (Protein quiver)
- nssp-66 (uncharacterized protein)
- nssp-83 (Neuropeptide-Like Protein)
- pbo-1 (EF-hand domain-containing protein)
- pugs-6 (BPTI/Kunitz inhibitor domain-containing protein)
- R01H2.7 (Calsyntenin-1-like)
- R13H4.5 (F-box domain-containing protein)
- rab-3 (Ras-related protein Rab-3)
- rgs-7 (C2 domain-containing protein;RGS domain-containing protein;Regulator of G-protein signaling rgs-7)
- rpl-35 (Large ribosomal subunit protein uL29)
- snb-1 (Synaptobrevin-1)
- snt-3 (C2 domain-containing protein)
- T02E9.5 (uncharacterized protein)
- T19C3.3 (uncharacterized protein)
- T22F7.4 (DUF19 domain-containing protein)
- T23F2.3 (UPF0057 membrane protein T23F2.3)
- T23F2.5 (UPF0057 membrane protein T23F2.5)
- T25B2.2 (uncharacterized protein)
- T26C5.4 (uncharacterized protein)
- tag-196 (Cathepsin F)
- tag-322 (uncharacterized protein)
- tpa-1 (Protein kinase C-like 1)
- ttbk-7 (Protein kinase domain-containing protein)
- tts-2 (ncRNA)
- twk-13 (Potassium channel domain-containing protein)
- twk-3 (Potassium channel domain-containing protein)
- twk-43 (Potassium channel domain-containing protein)
- txt-13 (transcellular chaperone signaling (x)cross tissue)
- tyra-3 (G-protein coupled receptors family 1 profile domain-containing protein)
- unc-119 (Protein unc-119)
- unc-13 (Phorbol ester/diacylglycerol-binding protein unc-13;Protein kinase C)
- unc-80 (Protein unc-80)
- upp-1 (Uridine and thymidine phosphorylase)
- W04C9.8 (ncRNA)
- W05H12.1 (Activin_recp domain-containing protein)
- Y116F11A.6 (CARD domain-containing protein)
- Y43F8C.11 (G_PROTEIN_RECEP_F1_2 domain-containing protein)
- Y48C3A.5 (Serine-rich adhesin for platelets;uncharacterized protein)
- Y60A3A.21 (Conserved secreted protein)
- Y72A10A.1 (F-box domain-containing protein;F-box/FBD/LRR-repeat protein;FBD domain-containing protein)
- ZC449.5 (Proteoglycan 4)
- ZK353.10 (Cell division protein FtsL)
- znf-474 (C2HC/C3H-type domain-containing protein)

Genes expressed here: enriched, WBPaper00065841 (155):
npr-21, C13E3.1, nhr-194, fax-1, F29B9.5, ztf-14, R07B1.11, R07B1.7, clec-265, F57G12.14, nhr-213, srb-12, K02E10.6, tat-2, uig-1, glr-9, lat-1, F54D1.6, abt-4, vab-10, R10H10.4, ubc-17, gpx-1, srd-49, vamp-8,
pros-1, nhr-183, F40F9.10, adah-1, T13C2.2, tsp-11, srh-211, irld-65, dhrr-1, nhr-136, degt-1, let-522, tsp-13, M7.8, npr-27, dct-16, F32D1.3, nhr-15, col-182, ZK1010.8, nhr-125, lgc-17, twk-30, C08G5.6, nxnr-1,
gsr-1, C46C2.3, lgc-18, F19C6.4, gldi-7, nsph-1.1, srab-4, ncam-1, F23H12.3, lgx-1, Y116A8C.29, lgc-29, ZK757.1, F55D12.5, hil-7, C14H10.3, ser-7, srd-51, cpd-2, str-125, F16F9.1, ceh-54, fbxc-57, nssp-22, flp-34,
Y75B7AR.1, T05A7.6, nhr-275, C06G3.3, Y47G6A.13, amx-2, syd-1, F56C4.1, pqn-89, R02E12.12, nhr-35, hot-3, Y44A6D.6, pho-8, rig-5, prhg-1, C05D10.4, npr-28, frpr-5, npr-20, F46C5.2, piki-1, ncx-1, ZC443.2, srbc-19,
jkk-1, Y45F10D.2, ins-10, T05C1.1, F26E4.7, C50B8.6, ser-5, bath-37, egl-36, C37C3.12, lact-7, nssp-20, glb-9, srg-42, nhr-186, R07B1.13, K11E4.6, gur-3, pqn-36, pha-4, nlp-7, D2096.6, kcnl-1, cpna-4, T27A1.2,
ceh-2, crim-1, rga-6, idpp-10, arrd-26, lgc-19, kcnl-3, pde-5, R13H4.7, lgc-58, K07H8.11, clec-175, lgc-14, twk-14, C50B8.4, T07D4.2, lgc-15, nlp-79, srbc-18, H03E18.2, lgc-13, kqt-1, glct-6, fbxc-41, srr-4,
bigr-1, psd-1, F28C6.5, glb-16, lim-7

Structure: I1L
Pharyngeal interneurons: ant sensory, input from RIP
Identifier: WBbt:0004746
Parent terms: is a I1 neuron
